# StemCell_Vikesaa06_17genes

Organism: Homo sapiens
Source: GeneSigDB
Tissue: Stem Cell
Study organism: Human
Platform: affy_U133A
Source paper: PMID 16541107, Table11

Table 1: Downregulated transcripts in IMP-depleted cells The gene name  GenBank accession number  fold change and P-value of the analysis are shown. The asterisks indicate transcripts that were confirmed by RT–PCR and/or Western blot analysis (IMP3). IMP1 probe sets are not present on the U133A array

Genes (17):
- CLIC3 (CLIC family member 3)
- FXYD5 (FXYD domain containing ion transport regulator 5)
- AMIGO2 (adhesion molecule with Ig like domain 2)
- CD44 (CD44 molecule (IN blood group))
- EIF2S1 (eukaryotic translation initiation factor 2 subunit alpha)
- LUM (lumican)
- CD24P4 (CD24 molecule pseudogene 4)
- KRT19 (keratin 19)
- MCAM (melanoma cell adhesion molecule)
- CADM1 (cell adhesion molecule 1)
- IGF2BP3 (insulin like growth factor 2 mRNA binding protein 3)
- ATP1B1 (ATPase Na+/K+ transporting subunit beta 1)
- COL5A1 (collagen type V alpha 1 chain)
- CD109 (CD109 molecule)
- IL7R (interleukin 7 receptor)
- MMP1 (matrix metallopeptidase 1)
- ALCAM (activated leukocyte cell adhesion molecule)
